Organism: Homo sapiens
Source: Rat Genome Database Pathway Ontology annotations
Evidence codes: IEA electronic annotation; ISO sequence orthology

Genes annotated directly (1):
- NOD2 (nucleotide binding oligomerization domain containing 2): IEA from KEGG; ISO PMID:16973131

Genes annotated directly: IEA from KEGG (57):
BIRC2, BIRC3, CARD18, CARD6, CARD8, CARD9, CASP1, CASP5, CASP8, CCL2, CCL5, CHUK, CXCL1, CXCL2, CXCL8, ERBIN, HSP90AA1, HSP90AB1, HSP90B1, IKBKB, IKBKG, IL18, IL1B, IL6, MAP3K7,
MAPK1, MAPK10, MAPK11, MAPK12, MAPK13, MAPK14, MAPK3, MAPK8, MAPK9, MEFV, NAIP, NFKB1, NFKBIA, NFKBIB, NLRC4, NLRP1, NLRP3, NOD1, PSTPIP1, PYCARD, PYDC1, RELA, RIPK2, SUGT1, TAB1,
TAB2, TAB3, TNF, TNFAIP3, TRAF6, TRIP6, XIAP

Pathway: NOD-like receptor signaling pathway
NOD-like receptors are cytosolic proteins that recognize components of bacterial peptidoglycans. The signaling cascades they set in motion lead to the expression of inflammatory mediators.
Identifier: PW:0000817
Parent terms: is a pattern recognition receptor mediated signaling pathway
